Organism: Homo sapiens
Source: Human Reference Atlas ASCT+B tables
Organ: heart

Gene markers (3):
- RGS5 (regulator of G protein signaling 5)
- ABCC9 (ATP binding cassette subfamily C member 9)
- KCNJ8 (potassium inwardly rectifying channel subfamily J member 8)

Cell type: pericyte, heart
Located in: coronary capillary; venule
